Gene set: Primary somatosensory area, barrel field, layer 1
Species: Mus musculus (genes given as human orthologs)
Database: Harmonizome dataset Allen Brain Atlas Adult Mouse Brain Tissue Gene Expression Profiles
Set type: tissue
Association: gene-tissue associations by differential expression of gene across tissues
Measurement: gene expression by in situ hybridization

High expression (1644):
FBXO46, IMMP2L, AGO1, SLITRK5, SEC24C, ZMYM5, PAWR, BCL2L1, MDGA1, MACROD2, AGXT, AMOTL2, RING1, CDCA8, TXLNB, CLIP2, GART, TMEM120B, ZFP91, LYRM1, ZIC4, LZIC, PRICKLE2, URB1, FKBP15,
IGSF5, PPARG, STEEP1, KAT7, RBM39, CAPN5, PTK2, FAM124A, MRPL58, RNF146, SACK1F, CABIN1, NUDT5, FIBIN, FCF1, PDCL3, OR52H1, DPF1, TMEM138, PSME3IP1, QTMAN, CDK8, TMBIM4, TRAM1L1, GIPR,
HOXB3, MRPL4, TLE6, BRSK1, WDR26, SCARB2, RBM10, ODR4, KRT77, RICTOR, PATZ1, CFB, GATAD2B, WNT10A, MAGI2, TMEM106B, STARD8, UBL3, ARID4A, LETM2, KIAA0319, ELOVL4, BANP, LRRC73, SSR4,
CDK9, RIPOR1, IRF2BPL, RPS26, IFNGR1, CD8A, ARFGAP3, CLIP1, FUCA1, PDCD1LG2, HGSNAT, RTL1, FAM89A, CLEC4F, ATP6V1G2, ZNF606, ZBTB38, SPIRE1, PPWD1, CACNG2, TES, RARS2, NME3, HPGDS, VTI1A,
MRPL55, SLC35E1, TNNT3, HEBP2, SEC22A, BICDL2, DBNDD2, SLC25A53, UEVLD, KATNAL1, NCOR2, PPM1H, TBP, MSC, EIPR1, PGCKA1, AGMAT, NECTIN1, RILPL2, CENPC, KPNB1, GIPC1, ZNF280B, FOXO3, MYO9A,
BOP1, SLC39A1, ZBTB45, PHF8, SHC2, DPEP3, BLM, SNX9, PDIA6, AK1, CATSPERZ, RNF214, HACL2, H2BC17, KIF16B, CDK11A, PLA2G4E, ELOA, GID8, ADRM1, TBL1XR1, RXFP4, ZFP92, ADIPOR1, IL13,
MEGF8, MON1A, PWWP2A, PIK3R5, MAGEH1, ANKS3, MLLT3, FXR1, MYO9B, OSGIN2, SDHC, NUDT16L1, CNBD2, AMMECR1L, PSMB10, C5orf34, TAF13, SINHCAF, CAV2, EIF4EBP1, SESN2, IFFO1, SSB, CRACR2B, PMM1,
ATF6, KDM5C, UTP25, HLX, DYM, CLINT1, SLAMF6, STARD3, AGPAT1, TBCD, COX19, TRPM8, TLCD3A, NLRP3, FAM133B, QRICH1, AP1AR, TBPL1, CSNK2A1, PEX11G, ZNF23, OAF, FSIP2, FBXL19, CLP1,
NMD3, NEURL4, ASPSCR1, SPATA2L, IGFN1, GMEB1, ADAP1, RNMT, CIBAR1, RITA1, PPP2CB, CGGBP1, UPK1B, BET1L, ERCC6L2, NOXA1, ITSN2, FAM193A, PCDHA9, STK25, RTP4, RXYLT1, AREG, TPR, RANBP3,
EBAG9, CHKA, PDCD4, CRPPA, YLPM1, ATG3, GLOD4, STRAP, MIB1, MTFR1L, CTRB2, DPP8, FLAD1, FBXO31, TMEM135, CDCA2, TNN, MYO1B, RAPH1, ZNF322, MPV17L, TRAK2, TTLL1, POU3F2, MCMDC2,
NUSAP1, YKT6, CNPY4, CRYBB1, MRPS5, CHRM3, MGAT2, MTBP, NOAZFP, LIN7B, B4GALT6, RNF145, SMTNL1, UQCC2, CHAC2, C9orf40, ZCCHC24, TMEM151A, RHOBTB2, MRPS16, THAP1, SMOX, IRGQ, FAM32A, PSMB3,
UBE2G1, GFRA3, USP44, ZNF410, GOPC, BHLHE23, H2BC7, DIS3L2, TBC1D7, CBX4, SGSM3, P4HB, METTL25B, RHBDL3, ALKBH8, CD72, BLOC1S2, RFLNB, GNG3, LUC7L2, LSM6, PNISR, WDR48, GGNBP2, PDE7A,
WDR82, ZNF277, LINS1, GRID1, AGO3, CBFA2T2, BIRC7, DRC4, CBLC, DOLPP1, UPB1, RNASEH1, NR3C1, RAB3GAP2, BRD7, GIMAP6, CSGALNACT1, ABL1, LRWD1, TTLL11, PADI4, VGLL4, ABRA, BRWD3, C3orf70,
C17orf58, ATP6V0A4, DNASE2B, DUSP26, PCGF2, CYRIB, MARK3, U2AF2, PPP2CA, TECPR2, ERO1A, CILK1, SMNDC1, CA5A, TTC23, RHBDL1, SETD2, NPEPL1, LCLAT1, C7orf25, BSN, TP53I11, CHD9, ARIH2, CDC27,
OR11A1, NKAPL, OSGEP, DLGAP3, MEAF6, CRY2, VASN, RC3H1, CTDSP2, TG, CDK10, ADCYAP1R1, VPS9D1, SMARCC2, UBA3, CD151, ITGB7, PPP6C, WRAP73, RPS6KA3, TNFRSF13C, PNMA2, PLA2G4B, VPS53, VIRMA,
ZBTB4, ZNF202, TLK1, NRAS, MAPK11, C11orf52, MTARC2, SLC12A5, ANKRD52, CCR7, OSTM1, SMAD3, HERC3, TGM4, FBXL9P, ATG4C, USP43, CEP89, SUSD4, RETREG2, DARS2, CRAT, UBE4B, RELCH, TBC1D19,
PPP1R37, UBE2B, ELL, FAM216A, CELF3, STAT4, HNRNPF, EHHADH, KPNA6, KRIT1, SRSF6, EXOC4, CDH26, PCDHB15, GADD45A, YWHAH, AGO2, CYTL1, CCDC9B, PUM2, METTL23, KLF5, GAPVD1, LIN52, OCIAD2,
FAM110D, ZC3HAV1, C2orf69, VPS26C, ZNF25, SEMA3G, PPP1R1A, BRF1, SUDS3, KLHL42, MYO3B, KLHL30, BMP1, CTU1, PANK1, ARAF, MAP9, LRRC57, DLG5, ARK2C, SYS1, SLC19A3, CAMSAP2, TMEM68, IL12B,
EFNA5, SLC46A3, SNRPD2, RBM15B, CCNG2, KPNA1, NSRP1, TLNRD1, SH3PXD2A, STX1A, TADA1, SYF2, PRR9, ANGEL1, STAMBP, PRKCSH, BUD13, DHX32, DSN1, POFUT3, RBBP4, CLCA2, IKZF5, EFCAB6, NFAT5,
SYNPO2L, TMEM196, ENSA, EED, IRGC, NDRG3, FUNDC1, B3GNT7, KDM5B, ACSM3, TUBGCP6, SOAT2, MSL2, CFAP184, CFAP276, GAL3ST1, VDR, DNASE1L1, TOMM22, HABP2, KLHL38, CRNKL1, GSC2, NCOA1, UNC45A,
SFXN3, DCTN6, PTPN23, TENT2, BLTP3B, NAXE, SPRY2, CLEC10A, CHTF8, MLLT1, DHRS9, AIP, ARID3B, PER2, NANOS2, UBL5, METTL3, ZMYND8, RBP2, LAT, VRK1, TNRC18, NAGPA, ACRV1, POLR3C,
SPOP, ARHGEF2, VCP, CTSF, VPS8, RASSF3, UBE2G2, CNTF, ADRB1, HOXB1, MRM3, NPDC1, IRX6, AMD1, DBR1, CAMTA2, KLHDC1, DLGAP2, LEMD2, ZW10, PDHX, ZDHHC8, CADM4, ITGB4, PEBP1,
CNEP1R1, NOP2, KRT82, LRRC41, ABRACL, CELF5, GPR160, TMEM260, KIF26A, RRP7A, TRAPPC14, POLR3H, MED29, QTRT1, PIGC, DENND4C, ABHD14A, MAD2L2, FMC1, NOC4L, TREM2, CCL21, PHKA2, KIAA1191, ADPGK,
DMBT1, RLF, CDC42SE2, CNFN, YIPF4, YPEL2, PTGIS, CTSG, ARPP19, ARFGEF3, KLF12, PPP1R3C, DACT2, BORCS7, ARHGAP9, SRPK2, DCTN3, IFT56, PAK6, EPS8L3, HGS, IL23A, EGLN1, KYAT3, WRAP53,
FOXN2, TLE3, PHACTR1, DCAF12, TRIM44, RBM7, RANBP9, MCM4, ARCN1, DNAJB13, LOC101928220, C1orf210, CLBA1, ATG4B, PGBDF, MYADML2, RTL6, POLB, HSPB6, MYRIP, BOD1, TPPP, TTYH3, BMS1, NR4A1,
EDC4, CLDN14, ADAD1, PDE6D, SDHAF3, DCTPP1, NALCN, CES3, TMEM263, RGS14, TMED6, ZNF697, DHX30, NME7, ZNF449, OR10S1, CIP2A, SSRP1, CD207, PCK2, MMP16, ELAC2, TTI2, ICAM2, HNRNPLL,
ARHGEF39, TRPV2, SRFBP1, EXT2, ABHD6, CCKAR, IGSF8, ATP5MF-PTCD1, CDC25B, KLHL28, MPP4, PAIP1, BOLL, HBEGF, GNL3, NMRK2, CERS4, SHB, PHLDA2, EZH2, PTPRN2, RNF25, NEK6, CD40, MCL1,
POMGNT1, ERAP1, EDEM2, YWHAZ, IGFBP6, KIF22, RBSN, FAM167B, PCK1, SNX7, COQ9, LSG1, EFNB1, GATB, RPP25, CHD3, GABRA1, PIBF1, PPP6R3, VAPA, SSNA1, HIF1A, NCDN, EMP2, ANPEP,
RAB17, STARD7, TMA7, ZFYVE27, IHH, SACK1G, QSOX2, OVOS2P, CD5, LNPK, COMMD4, CKAP5, CNOT10, TTPAL, F13B, USP2, CRISPLD1, WWC1, PTX3, BCL7A, MAP3K11, PLOD2, TNFRSF19, ACER1, BKGD,
FGF8, SORL1, DDX19A, LARP1, IRF2, PLEKHA4, RSL1D1, CABLES1, MRPL18, SLC1A2, FKBP1A, ZNF830, HECW2, ANXA7, COIL, MRPL30, ARHGAP15, C19orf67, TRIM65, SNW1, STAP1, VNN1, KSR1, AZGP1, SLC16A7,
AVEN, LMTK2, IFRD1, RTN4, SAYSD1, TYRP1, BACC1, MIEF1, NWD2, DRC3, MRPL36, GRXCR1, F2RL1, CCL17, GPA33, TRIM54, BRK1, BIRC6, ZC3H3, DUOXA2, CPSF3, TOP1, ATXN7L2, EMILIN3, TFAM,
GGT6, C1orf56, NECTIN3, SRSF11, RCOR1, CAPZB, CEBPD, SUGCT, HPS6, SLC25A37, CER1, XPO5, CCNT1, GCA, DPY19L1, DFFB, RBM5, ID2, FBRSL1, OPN1SW, TPI1, OLFM2, PINX1, ZNF771, MAN1A2,
RAB11FIP3, RPF2, DUSP9, SH3BGRL3, FXYD7, ZNF180, SGO1, POP1, DBT, TRAPPC2L, PHLPP2, GNB5, GPR34, FCGBP, LGI1, SERPINA6, MUSTN1, SETD3, OTUD4, SPECC1L, ADAM32, ACAP1, AMZ1, CYREN, MIMS2,
C11orf86, TTLL7, YTHDC2, CDK5R1, ZFP82, MRPS31, CUL1, UNC50, TMEM256, MTX1, TIMM17B, GFOD1, SCYL2, PNMA3, BPGM, RP2, DOP1B, KLHL41, ELF1, CYB5B, MAN2A1, LIG3, SLC4A11, SELENOK, TMEM179,
LRP6, SLC10A2, SEC13, TPD52L2, EIF3G, PCSK9, CYB5D1, GTF3C5, CIC, MRPL11, TMEM81, RAB6A, KNL1, CLEC18B, USP7, RBM34, SKIC8, ANKRD42, APBB3, DLG1, LIMD2, TTC7A, RALGAPA1, ULK4, UIMC1,
MLYCD, TNXB, PPP1R3F, ZNF560, RAD51, UNC80, SMCO1, NEGR1, EIF4G1, TMEM132D, SPRY4, MUC6, HOXC12, TOMM20, DEUP1, NKTR, ADPRHL1, LECT2, SCLY, CDK15, PRRG3, IFT38, KRAS, FAM171A1, CYLD,
TMEM131, IPO7, C4orf46, NDUFAF3, NECTIN2, FBXW11, NMI, EDN2, SENP3, STX6, UPK3B, SERPINE2, CACNB3, TMEM60, ORC6, AKT1S1, UBR3, APLP2, TESK1, GMIP, GARRE1, CRAMP1, NUDCD1, LRRC8D, NOX3,
PPP1R9B, SPTB, SIK2, REPS2, SRM, WDR12, OFD1, CD6, SNX15, KIAA1549L, PAK1, LMBRD1, TTC8, BRIP1, LARGE1, FBN2, TFAP2B, ZGRF1, GUCY1A1, POLR3G, FOXN4, SHISA2, NPAS3, KDM2A, JMJD1C,
ATP6V1B2, CBR3, RGS4, RABEPK, UCP1, SFMBT1, RNF38, CD19, ZNF639, YME1L1, LYAR, GAMT, RPUSD1, LRRC4C, FYB2, CA11, XKR7, ZNF319, TRAPPC6A, LUM, LPIN3, BBIP1, CACNA2D1, POLDIP2, FERRY3,
MED17, LRRC32, LPP, SMAP1, SOS1, UTP4, EPAS1, RCAN1, SLC13A1, BNIP5, CCR9, UBL4A, DERL2, NAT14, RFC5, RTN4IP1, EPS8L1, RDM1, ACAD10, PEAR1, MRPL51, GATA6, TMED5, SFXN5, NKPD1,
PSMD2, SBNO1, OCRL, SPP2, LMBRD2, DAPK3, ATAD1, TOE1, ZBTB35, TMEM42, DCAF5, RD3, CYB5D2, TMEM109, GRHPR, TSPAN15, HNF1B, LTK, PAF1, IL1RAPL2, STX12, PLD4, HAUS5, THBS4, PREX1,
TIPE1, DHX38, KIAA1614, AKIRIN1, ABHD14B, PRKX, PDCD10, ECI1, ADISSP, DGKE, ZBED3, FSTL4, IFNE, OSBPL1A, RXRG, ZNF239, NFATC4, PDE8B, TAF5L, INPP5E, ZMAT5, POLG2, PRKAG1, TIMM44, GRIA3,
IFFO2, GRK4, ADIPOQ, NTRK3, INSIG2, RASAL3, LRRC8B, SCMH1, PRKCZ, TNR, TMEM63C, ZNF585A, KCNB1, TIGD5, RRS1, MYBPHL, UBE2Q1, FBXO22, GALNT7, FZD3, CHFR, LBR, COMMD3, RAB24, TSNAX,
INHA, ERF, LTB, RCBTB1, FIZ1, CDH20, FBXO27, FNDC10, SRSF10, ATL1, TBC1D20, SIK3, TAS2R41, SOX8, CENPN, ROM1, TMCC2, KNSTRN, ZNF334, GUCY2D, PCDHB4, NAGK, PCLAF, C1QTNF9B, RPS6KB2,
HACD1, UCMA, ZSCAN30, CDC7, PDHA1, ESM1, UBP1, KCNRG, P2RX1, ZNF428, HS6ST3, CIB1, HLCS, INTS15, LIG4, TMEM170A, CACNG1, CREB3L4, TAF3, SIDT1, DUSP18, MYH14, MAP4K1, BCOR, CYP3A5,
NADSYN1, ANKRD61, PAH, ASB13, LIMCH1, TMEM240, TOMM34, ADTRP, COG4, MXD1, G2E3, HOXA6, MAK16, NECAP2, WRNIP1, CMA1, TTBK1, CALML5, APOB, YY1, HSF1, FAM135A, CNR2, KDM4B, CD34,
TMEM177, STK10, SLAIN1, SLC1A5, OR51F2, L3MBTL4, TOM1L2, MAPK4, EPHA10, SPIN1, TMEM121B, COG2, PCED1B, SUPT3H, SENP2, LOC100130301, BBOX1, H2AZ2, VIP, DR1, IL17RA, CNTN3, CA4, BFSP1, TM9SF3,
RNF217, PSRC1, SLC12A6, UBE2L6, CNOT2, CXXC5, ABCD2, SNN, PCDHB14, CPXCR1, CTDNEP1, ABCB6, NAP1L3, TBC1D13, VAMP7, NOB1, PROX2, DTNB, EXOSC10, EIF1AD, TCEAL9, HS2ST1, EMILIN1, TM7SF2, JPH2,
ADAM18, EML3, PDE7B, KCP, KLK8, XCL1, ZC3H18, DGLUCY, RMI1, NIN, RUVBL1, CLMP, FANCC, ALG6, LIAT1, SELE, TMEM17, BMF, KIF27, LYSET, QPCT, PRR3, BPIFC, RAD18, HTRA2,
MAPK14, NPPC, GSG1L, KLHL6, PROZ, MLIP, IPO5, DNAJC10, MAN2A2, HEY1, HYOU1, JSRP1, MED25, CYP24A1, EPN2, KPNA3, PSMB2, PNPLA7, KCNN4, RANBP6, PLAC8L1, PPEF2, MDH1, GBP6, TVP23B,
UPP1, STARD6, ZNF407, CITED2, CADM2, ALAS2, GDAP1L1, PSMF1, COA8, BCL9, VGF, PPAT, SPATA31F1, JAGN1, TMEM215, YPEL4, CCDC148, CHRND, FIGN, TMOD4, GP6, GPR18, HSPBP1, MST1R, RBPJL,
INSYN1, PDE3A, SERPINF2, HEATR5A, CTSE, RPGRIP1, EFCAB9, CENPM, LARS1, APBA3, PKN3, TRA2A, KIF2B, C2CD3, POGLUT1, THOP1, USP30, R3HDM1, TAS2R13, COPG1, CLEC11A, LMCD1, PRKCA, ACKR3, KRT39,
HLF, CACNA1D, NPEPPS, PCDHA10, APH1A, PYGO1, ZNF423, KLK5, WDR43, TAOK1, ALDH6A1, ZNF462, EFNA1, GOT1L1, RSPO3, FOXP3, ERO1B, GBF1, PRSS22, ZC3H7B, MYL2, TIPE2, CCDC166, DISP2, MDP1,
MFAP1, SACK1D, POP7, ELOVL2, OTUB2, PCLO, MRPL53, ZNF750, LTB4R, SFRP4, SPAG7, CDCA3, HAUS3, CIMAP1C, DDX41, EPB41L2, TM4SF5, C1QTNF2, IL1A, MON1B, RPP25L, CTPS1, ZNF397, TAB2, GPR20,
GTSF1, MED26, TRIM38, PTPRJ, FYB1, WNT9A, TM2D3, CD1D, CIMIP6, FNTB, TAF11, EVPL, ADCK2, NEIL3, RAI1, RNASE1, PPIB, RBM45, SCAMP4, CHMP6, BSDC1, TSGA10IP, SMG1, MVB12B, SMARCA5,
HNRNPUL2, ZBTB26, SEC14L1, A3GALT2, RAMP1, SBDS, HSPB7, TMEM184C, CBLB, P3H2, OSGEPL1, MPIG6B, EGLN3, CXorf66, CCDC33, NXN, FBXO11, DPP7, DHX33, CYSLTR2, CAD, ATG9A, CXCR6, THOC3, TMEM119,
MRGPRX3, COCH, EXOC3L1, ARL5C, SLC46A2, PRR12, CCDC88A, FMO5, AGGF1, RPL22, EOGT, CTSC, CLK2, PGM2, KLHL26, SLITRK4, SAMD4B, AIPL1, SNX13, USP31, USP19, PIN4, MPRIP, TBX3, FMR1,
MRPS17, CTBP1, ZNF446, TEX30, L3MBTL3, FST, PLPP6, GRB7, HIPK3, EXOSC2, KIF23, PDE6C, UTP11, CCNE1, C9orf78, FAM131B, CLIC1, MYBPH, SLC75A1, ARID5A, FUT1, HERC4, FHIP2B, TFPT, ZNF800,
AVIL, SNU13, LYPLA2, TSPAN17, LILRB3, TRUB2, VANGL1, KRABD3, SRMS, GSTM2, HMGCL, RBM20, RAB30, SFTPA1, SPDYA, PPT2, HPDL, BMP8A, FYRD1, KIF1C, LAPTM5, METAP2, VMAC, AJAP1, DYRK2,
KCNK5, RPE, C15orf61, YPEL3, GPR158, SNTB2, TESPA1, TRMT2A, RAB5IF, CASP7, LIN54, GINS1, CCDC117, IFNAR1, ENC1, MLEC, OGG1, C16orf46, SHOC1, MPV17, TMEM220, TMEM86A, SYT12, VCF1, DHPS,
DUSP6, NFKBID, ANAPC1, LRRC43, CD300LB, OR7C2, PRKD3, RBM8A, TMEM39B, LOC728763, CEACAM19, GNB1, SRPX, BRSK2, CNIH2, POMGNT2, FKBP5, XK, CCDC137, LCN12, UBE3C, LIN7A, INPP4A, OCSTAMP, SUGP2,
KLRG1, ALG3, AP5B1, SAMD15, LIMK1, AKT2, FAM78B, OSBPL8, HMGCLL1, RRP12, ASIC2, RSPH14, CTNND2, CDCA4, ISM1, ANKRD39, USP18, MTA2, EFCAB14, CIPC, TRIL, FADS2, WWP2, GABRR1, TMEM121,
CABP5, KRTCAP3, EEPD1, YTHDF1, TAFA4, FOXD4, PDZRN3, NOP56, SF3B4, POLL, PLEKHF2, ST6GALNAC3, PPP4R3B, SUSD3, CANT1, INSM1, BLVRB, LTV1, ASF1A, DTWD1, LALBA, NOTCH4, SLC39A4, PDXP, PRR29,
ADAM20, CIMIP2B, CEP95, WASF3, NSL1, CALHM6, RHOV, TMEM165, HMX2, CTH, NRTN, ALDH3A1, LDLRAD3, CORO1B, ULBP1, CPED1, XRCC4, DMTN, URM1, TBC1D10A, NEU4, KRT13, FYN, SH3RF3, NUP43,
TPPP2, MRPL40, UBE2R2, CDC6, CCDC9, COL22A1, PRRX1, CUEDC1, IMP3, ZNF595, MAP3K10, MFAP5, GIMAP8, SERP2, RIBC2, BCDIN3D, SEL1L3, NAA20, PLEKHA5, MOXD1, RASAL2, TGIF2, FAM168B, FGF3, SV2B,
RNF215, MYSM1, ANKRD53, PIAS4, NIBAN2, OR52J3, UBAC1, SLC12A4, CACNG3, ZC3H10, GRHL2, CD7, TPRG1L, OTUD7B, ITPRIPL2, CRLS1, ZNF316, INTS6, IZUMO1R
